# regulation of definitive erythrocyte differentiation (GO:0010724)

Organism: Mus musculus
Source: miEAA, GO Annotations indirect mature

microRNAs (16):
mmu-miR-1192, mmu-miR-188-5p, mmu-miR-204-5p, mmu-miR-211-5p, mmu-miR-290a-5p, mmu-miR-292a-5p, mmu-miR-298-5p, mmu-miR-3059-5p, mmu-miR-3065-5p, mmu-miR-339-5p, mmu-miR-3971, mmu-miR-452-3p, mmu-miR-495-3p, mmu-miR-511-3p, mmu-miR-709, mmu-miR-7b-5p
